histone deacetylase binding
Candida albicans SC5314, Gene Ontology annotations

Binding to histone deacetylase.

Identifier: GO:0042826
Parent terms: is a enzyme binding
Aspect: molecular function
Evidence codes: IBA biological aspect of ancestor

Genes annotated directly (2):
- CAALFM_C204130WA (Rpd3L histone deacetylase complex subunit): enables, IBA
- CAALFM_CR06780WA (uncharacterized protein): enables, IBA
